Organism: Macaca mulatta
Source: Gene Ontology annotations
Aspect: biological process
Evidence codes: IEA electronic annotation

Genes annotated directly (1):
- NUDT7 (nudix hydrolase 7): involved in, IEA

GO term: succinyl-CoA catabolic process
The chemical reactions and pathways resulting in the breakdown of succinyl-CoA.
Identifier: GO:1901289
Synonyms: succinyl-CoA breakdown; succinyl-CoA catabolism; succinyl-CoA degradation
Parent terms: is a succinyl-CoA metabolic process; is a sulfur compound catabolic process; is a purine-containing compound catabolic process; is a nucleoside phosphate catabolic process
